Organism: Mus musculus
Source: miEAA, GO Annotations indirect mature

microRNAs (8):
- mmu-let-7a-5p
- mmu-miR-196a-5p
- mmu-miR-33-5p
- mmu-miR-344d-3p
- mmu-miR-344e-3p
- mmu-miR-410-3p
- mmu-miR-466l-3p
- mmu-miR-615-5p

microRNA set: senescence-associated heterochromatin focus (GO:0035985)
